Organism: Homo sapiens
Source: miEAA, miRWalk GO mature

microRNAs (191):
hsa-miR-22-3p, hsa-miR-30b-5p, hsa-miR-1229-3p, hsa-miR-191-5p, hsa-miR-1260b, hsa-miR-590-3p, hsa-miR-10a-5p, hsa-miR-339-5p, hsa-miR-302a-3p, hsa-let-7a-5p, hsa-miR-302d-3p, hsa-miR-23a-3p, hsa-miR-874-3p, hsa-miR-328-3p, hsa-miR-183-5p, hsa-miR-181a-5p, hsa-miR-99a-3p, hsa-miR-744-5p, hsa-miR-92a-3p, hsa-miR-1226-3p, hsa-miR-330-3p, hsa-miR-193a-3p, hsa-miR-186-5p, hsa-miR-29b-3p, hsa-miR-18a-5p,
hsa-miR-18a-3p, hsa-miR-218-5p, hsa-miR-375-3p, hsa-miR-324-5p, hsa-miR-17-5p, hsa-miR-140-3p, hsa-miR-30c-5p, hsa-miR-365a-3p, hsa-miR-199a-5p, hsa-miR-93-5p, hsa-miR-200c-3p, hsa-let-7c-5p, hsa-miR-663a, hsa-miR-10b-5p, hsa-miR-7-5p, hsa-let-7b-5p, hsa-miR-17-3p, hsa-miR-132-3p, hsa-miR-378a-3p, hsa-miR-455-3p, hsa-miR-335-5p, hsa-miR-149-3p, hsa-miR-30c-1-3p, hsa-miR-423-3p, hsa-miR-34b-3p,
hsa-miR-106a-5p, hsa-miR-3200-3p, hsa-miR-148a-3p, hsa-miR-877-3p, hsa-miR-31-5p, hsa-miR-92b-3p, hsa-miR-23b-3p, hsa-miR-484, hsa-miR-185-5p, hsa-miR-143-3p, hsa-miR-34a-5p, hsa-miR-376a-3p, hsa-miR-99b-5p, hsa-miR-324-3p, hsa-let-7e-5p, hsa-miR-1268a, hsa-let-7b, hsa-let-7f-5p, hsa-miR-1226-5p, hsa-miR-197-3p, hsa-miR-100-5p, hsa-miR-377-3p, hsa-miR-130a-3p, hsa-miR-500a-3p, hsa-miR-141-3p,
hsa-miR-497-5p, hsa-miR-222-3p, hsa-miR-302c-3p, hsa-miR-199b-5p, hsa-miR-320c, hsa-miR-451a, hsa-miR-424-5p, hsa-miR-140-5p, hsa-miR-338-3p, hsa-miR-215-5p, hsa-miR-877-5p, hsa-miR-26a-5p, hsa-miR-296-5p, hsa-miR-505-3p, hsa-miR-9-5p, hsa-miR-320a-3p, hsa-miR-1180-3p, hsa-miR-331-3p, hsa-miR-421, hsa-miR-520b-3p, hsa-miR-181b-5p, hsa-miR-96-5p, hsa-let-7c, hsa-miR-511-5p, hsa-miR-584-5p,
hsa-miR-1297, hsa-miR-519d-3p, hsa-miR-107, hsa-miR-24-2-5p, hsa-miR-301a-3p, hsa-miR-425-3p, hsa-miR-130b-3p, hsa-miR-30e-5p, hsa-miR-126-3p, hsa-miR-196a-5p, hsa-miR-652-3p, hsa-miR-93-3p, hsa-miR-204-5p, hsa-miR-135a-5p, hsa-miR-330-5p, hsa-miR-196b-5p, hsa-miR-30d-3p, hsa-miR-19b-3p, hsa-miR-454-3p, hsa-miR-122-5p, hsa-miR-346, hsa-miR-92a-1-5p, hsa-miR-450a-1-3p, hsa-miR-302b-3p, hsa-miR-151a-3p,
hsa-miR-181c-5p, hsa-miR-16-1-3p, hsa-miR-20a-5p, hsa-miR-125a-5p, hsa-miR-142-3p, hsa-miR-195-5p, hsa-miR-29b-2-5p, hsa-miR-101-3p, hsa-miR-21-5p, hsa-miR-19a-3p, hsa-miR-205-5p, hsa-miR-99b-3p, hsa-miR-15a-5p, hsa-miR-24-3p, hsa-miR-425-5p, hsa-miR-223-3p, hsa-miR-15b-5p, hsa-miR-106b-5p, hsa-miR-769-3p, hsa-miR-361-5p, hsa-miR-146a-5p, hsa-miR-1301-3p, hsa-let-7g-5p, hsa-miR-133b, hsa-miR-214-3p,
hsa-miR-128-3p, hsa-miR-101-5p, hsa-miR-378a-5p, hsa-miR-155-5p, hsa-miR-33a-5p, hsa-miR-25-3p, hsa-miR-423-5p, hsa-miR-26b-5p, hsa-miR-146b-5p, hsa-miR-145-5p, hsa-miR-99a-5p, hsa-miR-503-5p, hsa-miR-29c-3p, hsa-miR-374b-5p, hsa-miR-98-5p, hsa-miR-29a-3p, hsa-miR-221-3p, hsa-miR-1296-5p, hsa-miR-192-5p, hsa-let-7d-5p, hsa-miR-885-5p, hsa-miR-124-3p, hsa-miR-449a, hsa-miR-615-3p, hsa-miR-27a-3p,
hsa-miR-125b-5p, hsa-miR-296-3p, hsa-miR-20b-5p, hsa-miR-193b-3p, hsa-miR-16-5p, hsa-miR-30a-5p, hsa-miR-149-5p, hsa-miR-181d-5p, hsa-miR-760, hsa-miR-138-5p, hsa-miR-182-5p, hsa-miR-19b-1-5p, hsa-miR-103a-3p, hsa-miR-1-3p, hsa-miR-148b-3p, hsa-miR-505-5p

microRNA set: GO0004672 protein kinase activity
